Gene set: PMC8027424 F1
Species: Homo sapiens
Database: Enrichr library PFOCR Pathways 2023
Study: PMC8027424
Set type: genes read from a pathway figure of a published paper
Resource: https://pfocr.wikipathways.org/

Genes (9):
CS, FH, MET, TYR, TKT, PIGQ, RPE, FLNB, GPI
